Organism: Homo sapiens
Source: Enrichr library Rummagene signatures
Set type: gene sets mined from supplementary tables of open-access papers
Resource: https://rummagene.com/

Labelled up (260):
ALX3, ASCL1, ATF4, ATF7, BACH2, BATF3, BHLHE40, BHLHE41, BORCS8-MEF2B, CDX1, CDX2, CEBPA, CEBPB, CEBPD, CEBPE, CEBPG, CENPB, CREB1, CREB3, CTCF, CTCFL, CUX1, CUX2, DMRT3, E2F1,
E2F4, E2F6, EBF1, EGR1, EGR2, EGR3, EGR4, ELF5, ELK4, EMX2, EOMES, ERF, ERG, ESR2, ESRRB, ETS1, ETV2, FIGLA, FLI1, FOSL1, FOSL2, FOXA1, FOXB1, FOXC1, FOXC2,
FOXD1, FOXF2, FOXG1, FOXH1, FOXI1, FOXK1, FOXK2, FOXL1, FOXO3, FOXO4, FOXO6, FOXP1, FOXP2, GATA2, GATA3, GATA6, GLI2, GLIS2, GRHL1, GRHL2, GSC, HEY1, HIC2, HIF1A, HINFP,
HMBOX1, HNF1A, HNF4G, HOXA10, HOXA13, HOXB13, HOXC10, HOXC11, HOXC12, HOXC13, HOXD11, HOXD12, HOXD13, HSF4, ID4, INSM1, IRF1, IRF2, IRF3, IRF5, IRF7, ISL2, ISX, JUN, JUNB,
JUND, KLF14, KLF16, KLF4, KLF5, KLF9, LBX1, LEF1, LHX2, MAFG, MAFK, MAX, MEF2A, MEF2B, MEF2C, MEIS2, MEIS3, MEIS3P1, MEIS3P2, MEOX1, MEOX2, MGA, MITF, MLX, MLXIPL,
MNT, MNX1, MSC, MSX2, MTF1, MYB, MYCN, MYF6, NEUROD1, NFATC2, NFATC3, NFIA, NFIC, NFKB1, NFKB2, NFYA, NFYB, NHLH1, NKX2-3, NKX2-8, NKX3-2, NKX6-1, NR2C2, NR2F1, NR2F2,
NR4A1, NR4A2, NRF1, NRL, ONECUT1, ONECUT2, OTX2, PAX3, PAX5, PAX7, PBX2, PBX3, PHOX2A, PITX3, PLAG1, POU1F1, POU2F1, POU2F2, POU3F1, POU3F2, POU3F3, POU3F4, POU4F1, POU4F2, POU4F3,
POU5F1, POU5F1B, POU6F2, PPARG, PRDM1, PROP1, RBPJ, REL, RELA, RELB, REST, RFX3, RORA, RORB, RORC, RREB1, RUNX2, RUNX3, SCRT1, SCRT2, SIX1, SIX2, SNAI2, SOX10, SOX13,
SOX15, SP1, SP2, SP3, SP8, SPI1, SPIC, SREBF1, SREBF2, SRF, SRY, STAT1, STAT3, TBR1, TBX1, TBX15, TBX19, TBX2, TBX20, TBX21, TBX4, TBX5, TCF3, TCF4, TCF7L1,
TCF7L2, TEAD1, TEAD2, TEAD3, TEAD4, TFAP2A, TFAP2B, TFAP2C, TFCP2, TFDP1, TFDP3, TFE3, TFEB, TFEC, TWIST1, USF1, USF2, VDR, VSX2, XBP1, YY1, YY2, ZBTB18, ZBTB33, ZBTB7A,
ZBTB7B, ZBTB7C, ZEB1, ZIC1, ZIC3, ZIC4, ZNF24, ZNF263, ZNF384, ZNF740

Gene list: PMC9247153-Table 1.Xlsx-All Up DEGs-TF
Study: PMC9247153
